GO0043951 negative regulation of camp mediated signaling
Mus musculus, miEAA, miRWalk GO mature

microRNAs (1):
mmu-miR-124-3p
